Organism: Homo sapiens
Source: miEAA, GO Annotations indirect mature

microRNAs (19):
- hsa-miR-155-5p
- hsa-miR-1909-5p
- hsa-miR-27a-3p
- hsa-miR-3190-3p
- hsa-miR-320a-3p
- hsa-miR-3911
- hsa-miR-4738-5p
- hsa-miR-4783-3p
- hsa-miR-485-5p
- hsa-miR-5093
- hsa-miR-6512-3p
- hsa-miR-6720-5p
- hsa-miR-6741-3p
- hsa-miR-6762-3p
- hsa-miR-6833-5p
- hsa-miR-6845-3p
- hsa-miR-6866-5p
- hsa-miR-6884-5p
- hsa-miR-7110-3p

microRNA set: L-alanine metabolic process (GO:0042851)
